Organism: Homo sapiens
Source: ChEA3 tissue library, retina
Content: genes co-expressed with the factor in samples of this tissue

Co-expressed genes (300):
MTG1, NDOR1, FBXL6, SLC75A1, DNAAF5, OGFOD2, AC004967.7, KLHL17, OR7E38P, BRAT1, SCRIB, PIDD1, ENTR1, PLXNA1, RPP40, WDR46, DBNL, WDR5, KTI12, HGH1, SELENOH, NOC4L, METTL1, PRR7, SPINDOC,
XRCC3, C1orf159, NOL6, DGKQ, FPGS, HMBS, YARS2, METTL13, LZTS2, CCDC74B, FAM53A, EFHD2, CPSF4, MED22, LARS2, IMPDH2, MUS81, AGAP3, TARBP2, ATRIP, MAIP1, TONSL, B4GALT2, RP3-461F17.3, D2HGDH,
RP11-274B21.3, SMPD4, RRP12, NOP16, TMEM223, FAM86C1P, RAD9A, INTS11, TRIM11, TNIP2, SLC52A2, MAEA, DTYMK, DGKZ, PHRF1, PUSL1, RUVBL1, DBN1, PYCR3, ACAD9, MRPL11, COA4, PDCD2, THAP3, NUDT18,
ZNRD2, MAMDC4, ZNF408, AIMP2, ZNF511, INPP5E, TELO2, MRTO4, NELFB, AP5B1, FJX1, MEN1, FADD, DHX37, CYREN, ATG4B, NPM3, CENPW, NTMT1, PLOD3, GALE, HPS6, GRK6, MRPL18, RRP9,
RABL6, GTF3C5, DPH2, PSPH, COMMD5, C1orf74, NELFE, AKIP1, THOC6, SEC13, PPRC1, DDX54, CAPN10, POC1A, ZNF282, AP5Z1, SLC2A4RG, ALDH18A1, EIF4EBP1, IER5, RP11-321N4.5, BYSL, RIOX1, RITA1, CDK4,
RP11-864I4.1, TMEM250, RCC1L, ADCK5, DECR2, SAC3D1, TAF6, TSPAN4, PARP3, SRM, PHETA1, CD151, CCM2, RPSAP52, INTS1, PPP1R14B, ARPC1A, SNRPC, TMEM79, NUDT17, NOP14, MOSPD3, CCDC71, RPE, TIGD5,
IFRD2, NOD1, SLC45A3, TEDC1, USP35, YKT6, RAB35, RPS2P5, PMS2P1, RP11-274B21.4, DYNC2I2, GLI4, PABPC4, IPO4, ELMO3, DNLZ, RP11-977G19.10, EIF3B, RPS6KA4, POLD2, PSMC3, PDLIM4, MRPS16, C1orf53, PUM3,
MPG, CCDC78, CDKN3, SMARCAL1, HYI, STOML2, SIPA1, STK25, PIGG, FASTKD4, TRIAP1, KRT8P39, NOC2L, RPLP0, VPS37B, BOP1, MYCBP, CENPS, SLC26A1, COQ2, TEAD4, TOR1A, CDCA4, RASSF7, NR1H3,
ARHGEF1, ARPC4, RPP25L, MAP3K11, HDAC7, SETD9, RCC1, MRPL52, SLC39A13, CHMP7, MTX1, ABHD17A, CHST14, DYNLT4, GNB2, REEP4, PRICKLE4, JMJD7, DAGLB, PDCD11, IGHMBP2, PSMA5, FAM86HP, WDR77, GNG10,
TGFBRAP1, PAICS, SLBP, TFB1M, SHMT2, CTU2, CLP1, CHPF2, NOP2, TXN, BRMS1, SH3BP5L, NSUN5P2, YDJC, NECAP2, TSSK6, MRPL51, GSDMD, CCDC102A, METAP1, ACOX3, RACK1, CAPN15, RPL27A, TFB2M,
CARS2, DCUN1D5, MAFK, TWF2, ALG1L13P, CFAP157, VAV2, SAPCD2, MTA1, TRIP6, STIMATE, NAIF1, TXNDC9, KIAA2013, PPP1R35, TMEM243, AP000580.1, NADK, STK16, RPL13AP5, AGPAT2, SIRT7, MAPK12, SF3B4, RPL22L1,
PLEKHG5, SZRD1, KRT8P12, MXD3, EFNA4, THAP4, JMJD4, TERT, KRT8, INO80E, ZDHHC16, PRELID1, CHTF18, NSMF, AJUBA, ATPSCKMT, MIGA2, TOMM34, AVEN, MRPL17, APRT, SLC2A8, RP11-468E2.2, RPUSD1, EVA1B

Transcription factor: SNAPC4 (small nuclear RNA activating complex polypeptide 4)
